Organism: Homo sapiens
Source: Harmonizome dataset DISEASES Text-mining Gene-Disease Association Evidence Scores
Set type: disease
Association: gene-disease associations from automated text-mining of biomedical literature
Measurement: association by text-mining

Genes (143):
- ASRGL1 (asparaginase and isoaspartyl peptidase 1)
- ETV6 (ETS variant transcription factor 6)
- PBX1 (PBX homeobox 1)
- HLA-DOA (major histocompatibility complex, class II, DO alpha)
- RUNX1 (RUNX family transcription factor 1)
- TCF3 (transcription factor 3)
- HMCES (5-hydroxymethylcytosine binding, ES cell specific)
- CBX8 (chromobox 8)
- CHL1 (cell adhesion molecule L1 like)
- TCFL5 (transcription factor like 5)
- RSPO3 (R-spondin 3)
- SH3GL1 (SH3 domain containing GRB2 like 1, endophilin A2)
- KCNN1 (potassium calcium-activated channel subfamily N member 1)
- WLS (Wnt ligand secretion mediator)
- F8A2 (coagulation factor VIII associated 2)
- F8A1 (coagulation factor VIII associated 1)
- HOXA6 (homeobox A6)
- MTHFR (methylenetetrahydrofolate reductase)
- RPLP2 (ribosomal protein lateral stalk subunit P2)
- BCLAF1 (BCL2 associated transcription factor 1)
- PCDH9 (protocadherin 9)
- EAF2 (ELL associated factor 2)
- CASP8AP2 (caspase 8 associated protein 2)
- MLLT1 (MLLT1 super elongation complex subunit)
- HLA-DMB (major histocompatibility complex, class II, DM beta)
- P2RY8 (P2Y receptor family member 8)
- FLT3 (fms related receptor tyrosine kinase 3)
- TYMS (thymidylate synthetase)
- CRADD (CARD and death domain containing adaptor protein)
- IKZF1 (IKAROS family zinc finger 1)
- ABCB1 (ATP binding cassette subfamily B member 1)
- MAN1A1 (mannosidase alpha class 1A member 1)
- TRPM5 (transient receptor potential cation channel subfamily M member 5)
- MMUT (methylmalonyl-CoA mutase)
- AKR1C3 (aldo-keto reductase family 1 member C3)
- HOXB3 (homeobox B3)
- MXD4 (MAX dimerization protein 4)
- CDK2AP1 (cyclin dependent kinase 2 associated protein 1)
- WT1 (WT1 transcription factor)
- ARID5B (AT-rich interaction domain 5B)
- DHFR (dihydrofolate reductase)
- KAT6A (lysine acetyltransferase 6A)
- TRIM27 (tripartite motif containing 27)
- CD19 (CD19 molecule)
- HOXA4 (homeobox A4)
- CYP1A1 (cytochrome P450 family 1 subfamily A member 1)
- AFF1 (ALF transcription elongation factor 1)
- SIAH2 (siah E3 ubiquitin protein ligase 2)
- ADGRG1 (adhesion G protein-coupled receptor G1)
- TSPAN7 (tetraspanin 7)
- PREB (prolactin regulatory element binding)
- ECT2 (epithelial cell transforming 2)
- CLEC11A (C-type lectin domain containing 11A)
- KMT2A (lysine methyltransferase 2A)
- MAP3K12 (mitogen-activated protein kinase kinase kinase 12)
- BCR (BCR activator of RhoGEF and GTPase)
- REL (REL proto-oncogene, NF-kB subunit)
- TPD52 (tumor protein D52)
- TPMT (thiopurine S-methyltransferase)
- CASP14 (caspase 14)
- DLX3 (distal-less homeobox 3)
- HOXD9 (homeobox D9)
- HLA-A (major histocompatibility complex, class I, A)
- SHOC2 (SHOC2 leucine rich repeat scaffold protein)
- ACTG1 (actin gamma 1)
- HOXA9 (homeobox A9)
- TCN2 (transcobalamin 2)
- H1-6 (H1.6 linker histone, cluster member)
- HES4 (hes family bHLH transcription factor 4)
- HFE (homeostatic iron regulator)
- CPEB1 (cytoplasmic polyadenylation element binding protein 1)
- NR3C1 (nuclear receptor subfamily 3 group C member 1)
- FPGS (folylpolyglutamate synthase)
- GSTO1 (glutathione S-transferase omega 1)
- TRIM24 (tripartite motif containing 24)
- SLC19A1 (solute carrier family 19 member 1)
- BLVRB (biliverdin reductase B)
- PIWIL1 (piwi like RNA-mediated gene silencing 1)
- CREBBP (CREB binding lysine acetyltransferase)
- HHIP (hedgehog interacting protein)
- CYP2E1 (cytochrome P450 family 2 subfamily E member 1)
- NQO1 (NAD(P)H quinone dehydrogenase 1)
- TLX3 (T cell leukemia homeobox 3)
- SUOX (sulfite oxidase)
- FADD (Fas associated via death domain)
- SH2D1A (SH2 domain containing 1A)
- SIAH1 (siah E3 ubiquitin protein ligase 1)
- NOCT (nocturnin)
- AOX1 (aldehyde oxidase 1)
- HOXA5 (homeobox A5)
- MYB (MYB proto-oncogene, transcription factor)
- SHMT1 (serine hydroxymethyltransferase 1)
- UNC13D (unc-13 homolog D)
- MIRLET7C (microRNA let-7c)
- OSTC (oligosaccharyltransferase complex non-catalytic subunit)
- XRCC4 (X-ray repair cross complementing 4)
- GSTM1 (glutathione S-transferase mu 1)
- COL11A2P1 (collagen type XI alpha 2 pseudogene 1)
- ADAR (adenosine deaminase RNA specific)
- MTRR (5-methyltetrahydrofolate-homocysteine methyltransferase reductase)
- COL11A2 (collagen type XI alpha 2 chain)
- ELL (elongation factor for RNA polymerase II)
- HLA-C (major histocompatibility complex, class I, C)
- IGF1 (insulin like growth factor 1)
- CRLF2 (cytokine receptor like factor 2)
- CD37 (CD37 molecule)
- ABCC3 (ATP binding cassette subfamily C member 3)
- ASNS (asparagine synthetase (glutamine-hydrolyzing))
- BIRC5 (baculoviral IAP repeat containing 5)
- CSF2 (colony stimulating factor 2)
- IGFBP2 (insulin like growth factor binding protein 2)
- NCOR1 (nuclear receptor corepressor 1)
- HRAS (HRas proto-oncogene, GTPase)
- NR4A2 (nuclear receptor subfamily 4 group A member 2)
- RARA (retinoic acid receptor alpha)
- KIR3DL2 (killer cell immunoglobulin like receptor, three Ig domains and long cytoplasmic tail 2)
- RUNX1T1 (RUNX1 partner transcriptional co-repressor 1)
- MNX1 (motor neuron and pancreas homeobox 1)
- CDKN2C (cyclin dependent kinase inhibitor 2C)
- NT5E (5'-nucleotidase ecto)
- KCNN4 (potassium calcium-activated channel subfamily N member 4)
- MVP (major vault protein)
- GSTT4 (glutathione S-transferase theta 4)
- GSTT1 (glutathione S-transferase theta 1)
- IGFBP3 (insulin like growth factor binding protein 3)
- CD34 (CD34 molecule)
- KIR2DL3 (killer cell immunoglobulin like receptor, two Ig domains and long cytoplasmic tail 3)
- RIPK1 (receptor interacting serine/threonine kinase 1)
- RPTOR (regulatory associated protein of MTOR complex 1)
- NRAS (NRAS proto-oncogene, GTPase)
- EP300 (EP300 lysine acetyltransferase)
- NCOA2 (nuclear receptor coactivator 2)
- MEIS1 (Meis homeobox 1)
- XDH (xanthine dehydrogenase)
- TFRC (transferrin receptor)
- GART (phosphoribosylglycinamide formyltransferase, phosphoribosylglycinamide synthetase, phosphoribosylaminoimidazole synthetase)
- LMO2 (LIM domain only 2)
- SPTB (spectrin beta, erythrocytic)
- HLA-DPB1 (major histocompatibility complex, class II, DP beta 1)
- RAD50 (RAD50 double strand break repair protein)
- MYH11 (myosin heavy chain 11)
- KRAS (KRas proto-oncogene, GTPase)
- SLC6A7 (solute carrier family 6 member 7)

Gene list: childhood leukemia
A leukemia that occurs in children. (Human Disease Ontology, DOID_7757)
